myosin complex
Homo sapiens, Harmonizome dataset COMPARTMENTS Curated Protein Localization Evidence Scores

A protein complex, formed of one or more myosin heavy chains plus associated light chains and other proteins, that functions as a molecular motor; uses the energy of ATP hydrolysis to move actin filaments or to move vesicles or other cargo on fixed actin filaments; has magnesium-ATPase activity and binds actin. Myosin classes are distinguished based on sequence features of the motor, or head, domain, but also have distinct tail regions that are believed to bind specific cargoes. (Gene Ontology, GO_0016459)

Set type: cellular component
Association: protein-cellular component associations by integrating evidence from manual literature curation
Measurement: association by literature curation

Genes (64):
- MYH2 (myosin heavy chain 2)
- MYO18B (myosin XVIIIB)
- MYO1F (myosin IF)
- MYO1E (myosin IE)
- MYO1C (myosin IC)
- MYO6 (myosin VI)
- MYL7 (myosin light chain 7)
- MYO9A (myosin IXA)
- MYH6 (myosin heavy chain 6)
- MYH7 (myosin heavy chain 7)
- MYH1 (myosin heavy chain 1)
- MYH10 (myosin heavy chain 10)
- MYH8 (myosin heavy chain 8)
- MYH13 (myosin heavy chain 13)
- BMF (Bcl2 modifying factor)
- MYBPC3 (myosin binding protein C3)
- MYOM1 (myomesin 1)
- MYH11 (myosin heavy chain 11)
- MYH14 (myosin heavy chain 14)
- MYL6B (myosin light chain 6B)
- MYL2 (myosin light chain 2)
- MYL9 (myosin light chain 9)
- DYNLL2 (dynein light chain LC8-type 2)
- MYH9 (myosin heavy chain 9)
- MYH4 (myosin heavy chain 4)
- MYL6 (myosin light chain 6)
- MYL11 (myosin light chain 11)
- MYL1 (myosin light chain 1)
- MYL3 (myosin light chain 3)
- MYH3 (myosin heavy chain 3)
- MYL5 (myosin light chain 5)
- MYH15 (myosin heavy chain 15)
- MYBPH (myosin binding protein H)
- MYO5C (myosin VC)
- MYO5B (myosin VB)
- MYO7B (myosin VIIB)
- MYO5A (myosin VA)
- MYO18A (myosin XVIIIA)
- MYO3A (myosin IIIA)
- MYO1G (myosin IG)
- MYH7B (myosin heavy chain 7B)
- MYO1H (myosin IH)
- MYO19 (myosin XIX)
- MYL4 (myosin light chain 4)
- MYO9B (myosin IXB)
- MYO3B (myosin IIIB)
- MYO15A (myosin XVA)
- MYO1B (myosin IB)
- MYO1A (myosin IA)
- MYBPC1 (myosin binding protein C1)
- MYBPC2 (myosin binding protein C2)
- MYO1D (myosin ID)
- MYOM2 (myomesin 2)
- MYO10 (myosin X)
- MYO16 (myosin XVI)
- TRIM32 (tripartite motif containing 32)
- MYO15B (myosin XVB)
- MYO7A (myosin VIIA)
- CGNL1 (cingulin like 1)
- MYL12B (myosin light chain 12B)
- MYL12A (myosin light chain 12A)
- CGN (cingulin)
- SHROOM1 (shroom family member 1)
- SHROOM4 (shroom family member 4)
